Organism: Drosophila melanogaster
Source: FlyEnrichr library GO Biological Process 2018
Set type: genes annotated to a Gene Ontology biological process

Genes (13):
- cac (cacophony)
- CASK (CASK)
- cpx (complexin)
- Dys (Dystrophin)
- Exn (Ephexin)
- Frq1 (Frequenin 1)
- Frq2 (Frequenin 2)
- gbb (glass bottom boat)
- GluRIIA (Glutamate receptor IIA)
- Mctp (Multiple C2 domain and transmembrane region protein)
- nemy (no extended memory)
- Syt4 (Synaptotagmin 4)
- twit (target of wit)

Gene list: regulation of neurotransmitter transport (GO:0051588)
